exocytosis
Candida albicans SC5314, Gene Ontology annotations

A process of secretion by a cell that results in the release of intracellular molecules (e.g. hormones, matrix proteins) contained within a membrane-bounded vesicle. Exocytosis can occur either by full fusion, when the vesicle collapses into the plasma membrane, or by a kiss-and-run mechanism that involves the formation of a transient contact, a pore, between a granule (for example of chromaffin cells) and the plasma membrane. The latter process most of the time leads to only partial secretion of the granule content. Exocytosis begins with steps that prepare vesicles for fusion with the membrane (tethering and docking) and ends when molecules are secreted from the cell.

Identifier: GO:0006887
Synonyms: vesicle exocytosis
Parent terms: is a vesicle-mediated transport; is a secretion by cell
Aspect: biological process
Evidence codes: IBA biological aspect of ancestor; IEA electronic annotation; IMP mutant phenotype; ISO sequence orthology; ISS sequence or structural similarity

Genes annotated directly (8):
- CLC1 (Clc1p): acts upstream of or within, IEA
- EXO70 (GTP-Rho binding exocyst subunit): acts upstream of or within, ISO PMID:20693302 | involved in, IBA
- EXO84 (exocyst subunit): acts upstream of or within, ISO PMID:20693302
- SEC15 (Rab GTPase-binding exocyst subunit): acts upstream of or within, ISS PMID:17504812 | involved in, IBA
- SEC3 (GTP-Rho binding exocyst subunit): acts upstream of or within, IMP PMID:17504812; ISO PMID:20693302 | involved in, IBA
- SEC4 (Rab family GTPase): acts upstream of or within, IMP PMID:10572126 | involved in, IBA
- SEC6 (SNARE-binding exocyst subunit): acts upstream of or within, ISO PMID:20693302 | involved in, IBA
- SEC8 (exocyst subunit): acts upstream of or within, ISO PMID:20693302 | involved in, IBA

Genes annotated directly: involved in, IBA (11):
OBPA, OSH3, YPT31, OSH2, SEC5, SRO77, SEC9, CAALFM_C703480WA, SSO2, SEC10, RCY1
